# inositol phosphate metabolic process

Organism: Bos taurus
Source: Gene Ontology annotations
Aspect: biological process
Evidence codes: IEA electronic annotation

The chemical reactions and pathways involving inositol phosphate, 1,2,3,4,5,6-cyclohexanehexol, with one or more phosphate groups attached.

Genes annotated directly (2):
- IP6K2 (inositol hexakisphosphate kinase 2): involved in, IEA
- PLEK (pleckstrin): involved in, IEA

Further genes annotated to more specific terms (11):
IP6K1 IP6K3 IPMK ITPK1 ITPKA ITPKB ITPKC NUDT10 NUDT3 PPIP5K1 PPIP5K2

Identifier: GO:0043647
Synonyms: inositol phosphate metabolism
Parent terms: is a organophosphate metabolic process; is a polyol metabolic process
Child terms with annotated genes: inositol trisphosphate metabolic process (1); inositol phosphate biosynthetic process (9); diphosphoinositol polyphosphate metabolic process (2); inositol phosphate catabolic process (2)
